presynaptic active zone cytoplasmic component
Caenorhabditis elegans, Gene Ontology annotations

A specialized region below the presynaptic membrane, characterized by electron-dense material, a specialized cytoskeletal matrix and accumulated (associated) synaptic vesicles.

Identifier: GO:0098831
Synonyms: cortex of presynaptic active zone; presynaptic zone cortex
Parent terms: is a cell cortex region; part of presynaptic active zone
Aspect: cellular component
Evidence codes: IBA biological aspect of ancestor

Genes annotated directly (2):
- unc-10 (Rab-3-interacting molecule unc-10): is active in, IBA
- elks-1 (ELKS/RAB6-interacting/CAST family member 2): is active in, IBA
